Disease: autosomal recessive cutis laxa type IID
Species: Rattus norvegicus
Database: Alliance of Genome Resources disease annotations
Description: An autosomal recessive cutis laxa type II classic type that is characterized by generalized skin wrinkling with sparse subcutaneous fat and dysmorphic progeroid facial featuret and that has material basis in homozygous mutation in the ATP6V1A gene on chromosome 3q13.
Identifier: DOID:0070129
Synonyms: ARCL2D; AUTOSOMAL RECESSIVE CUTIS LAXA TYPE 2D
Parent terms: is a autosomal recessive cutis laxa type II classic type
Evidence codes: IEA electronic annotation

Associated genes (1):
- Atp6v1a (ATPase H+ transporting V1 subunit A): implicated via orthology, IEA based on ATP6V1A (Hsa)
